Disease: gastric cardia carcinoma
Species: Homo sapiens
Database: Rat Genome Database disease ontology annotations
Identifier: DOID:6270
Synonyms: carcinoma of cardia of stomach
Parent terms: is a cardia cancer; is a stomach carcinoma
Child terms with annotated genes: gastric cardia adenocarcinoma (2)
Evidence codes: IAGP association of genotype and phenotype

Genes annotated directly (1):
- XRCC1 (X-ray repair cross complementing 1): susceptibility, IAGP PMID:20863780

Further genes annotated to more specific terms (1):
- ALB (albumin)
